Organism: Homo sapiens
Source: Enrichr library PFOCR Pathways 2023
Set type: genes read from a pathway figure of a published paper
Resource: https://pfocr.wikipathways.org/

Genes (11):
CYP4A10, CYP4A11, CYP4A12A, CYP4A12B, CYP4A22, CYP4A31, CYP4A32, FADS2, PPARA, RXRA, SLC27A6

Gene set: PMC4192274 F2
Study: PMC4192274
